GO term: pyrimidine nucleotide biosynthetic process
Species: Candida dubliniensis CD36
Database: Gene Ontology annotations
Description: The chemical reactions and pathways resulting in the formation of a pyrimidine nucleotide, a compound consisting of nucleoside (a pyrimidine base linked to a deoxyribose or ribose sugar) esterified with a phosphate group at either the 3' or 5'-hydroxyl group of the sugar.
Identifier: GO:0006221
Synonyms: pyrimidine nucleotide anabolism; pyrimidine nucleotide biosynthesis; pyrimidine nucleotide formation; pyrimidine nucleotide synthesis
Parent terms: is a pyrimidine nucleotide metabolic process; is a nucleotide biosynthetic process; is a pyrimidine-containing compound biosynthetic process
Child terms with annotated genes: pyrimidine ribonucleotide biosynthetic process (3); pyrimidine deoxyribonucleotide biosynthetic process (3)
Aspect: biological process
Evidence codes: IEA electronic annotation

Genes annotated directly (2):
- URA6 (bifunctional uridylate/adenylate kinase): acts upstream of or within, IEA
- URA7 (CTP synthase): acts upstream of or within, IEA

Further genes annotated to more specific terms (6):
DUT1, RNR1, RNR21, URA1, URA3, YNK1
